microRNA set: GO0060762 regulation of branching involved in mammary gland duct morphogenesis
Species: Mus musculus
Database: miEAA, miRWalk GO mature

microRNAs (2):
mmu-miR-301b-3p, mmu-miR-541-5p
